Organism: Xenopus tropicalis
Source: Alliance of Genome Resources disease annotations
Evidence codes: IEA electronic annotation

Associated genes (2):
- med12 (mediator complex subunit 12): implicated via orthology, IEA based on MED12 (Hsa)
- hras (HRas proto-oncogene, GTPase): implicated via orthology, IEA based on HRAS (Hsa)

Further genes annotated to more specific terms (1):
- cntnap2 (contactin associated protein 2)

Disease: phobic disorder
An anxiety disorder where fear and anxiety are triggered by a specific stimulus or situation.
Identifier: DOID:591
Synonyms: Claustrophobia; claustrophobias; Phobia; phobias; phobic disorders; school phobia
Parent terms: is a anxiety disorder
Child terms with annotated genes: social phobia (1)
